Organism: Schizosaccharomyces pombe
Source: Gene Ontology annotations
Aspect: cellular component
Evidence codes: EXP inferred from experiment; IBA biological aspect of ancestor; IDA direct assay; IEA electronic annotation

Genes annotated directly (14):
- psy1 (plasma membrane SNARE Psy1): is active in, EXP (existence overlaps mitotic telophase) PMID:23709180
- rgf2 (RhoGEF for Rho1 Rgf2): located in, IDA PMID:19189958
- cap1 (adenylyl cyclase-associated protein Cap1): part of, IDA PMID:26542710
- bgs1: located in, EXP PMID:15615781; IEA
- chs2 (chitin synthase-like protein 2): is active in, IBA
- pof6 (exocyst complex subunit Exo5-like, F-box protein Pof6): located in, IDA PMID:12511573
- chs1 (chitin synthase I): is active in, IBA
- skb1 (protein arginine N-methyltransferase Skb1): located in, EXP PMID:11278267; IEA
- exg1: located in, EXP PMID:20852022; IEA
- syb1 (synaptobrevin family receptor): is active in, EXP (existence overlaps mitotic telophase) PMID:23709180
- bgs4: located in, EXP PMID:15615781; IEA
- eng2 (endo-1,3(4)-beta-glucanase): is active in, IBA
- gas1 (1,3-beta-glucanosyltransferase Gas1): located in, IDA PMID:21124977
- eng1: is active in, IBA | located in, EXP PMID:10759889; EXP PMID:12665550; EXP PMID:18466295; IEA

Further genes annotated to more specific terms (38):
ags1 arf6 art1 cam1 chr4 cka1 cmk2 cyk3 dma1 dnf1 etd1 exg2 gap1 gas2 gef1 meu17 mkh1 pck1 pck2 pek1 pkd2 ppk11 ras1 rga1 rga8
rga9 rgf1 rgf3 rho1 rho4 sbg1 scd1 sec3 smc5 SPOM_SPBC25B2.10 tea1 tea3 uds1

GO term: cell septum
A structure composed of peptidoglycan and often chitin in addition to other materials. It usually forms perpendicular to the long axis of a cell or hypha and grows centripetally from the cell wall to the center of the cell and often functions in the compartmentalization of a cell into two daughter cells.
Identifier: GO:0030428
Synonyms: cross wall
Parent terms: is a cellular anatomical structure
Child terms with annotated genes: division septum (46)
